nephrotic syndrome type 17
Danio rerio, Alliance of Genome Resources disease annotations

A familial nephrotic syndrome that has material basis in by homozygous or compound heterozygous mutation in the NUP85 gene on chromosome 17q25.

Identifier: DOID:0080392
Synonyms: NPHS17; NUP85-RELATED CONDITION
Parent terms: is a autosomal recessive disease; is a familial nephrotic syndrome
Evidence codes: IEA electronic annotation

Associated genes (1):
- nup85 (nucleoporin 85): implicated via orthology, IEA based on NUP85 (Hsa)
